Transcription factor: RBAK (RB associated KRAB zinc finger)
Species: Homo sapiens
Database: ChEA3 tissue library, other lower GI
Content: genes co-expressed with the factor in samples of this tissue

Co-expressed genes (300):
FBXO11, INTS2, TRIM23, MYSM1, BCLAF1, ZBTB33, PTAR1, MTX3, TIGD7, SLC25A36, ZBTB41, TAS2R20, ZDHHC17, SLC25A40, MBTD1, CHIC1, MIER1, ZBTB26, GABPA, SMARCAD1, GNPDA2, ZNF354C, ELMOD2, FMR1, UBA5,
MANEA, ZNF770, CBR4, ZNF24, SOCS4, CCNJ, EFCAB7, EPM2AIP1, TASOR, ETAA1, ZNF107, ZNF654, FAM76B, GTF2A1, POLI, GXYLT1, THOC1, ZNF92, BMI1, UBA6, PAN3, CGGBP1, ZNF510, FAR1, NUFIP2,
YTHDC2, LTN1, TRAPPC13, CASD1, RBM26, DCAF17, LEMD3, ZNF117, CPSF6, SFPQ, MARCHF7, CCNC, RANBP6, MAP3K2, TRAPPC6B, SYNCRIP, ALG10B, PCMTD1, CARF, TTC14, TMEM106B, AGL, RB1, XPO1, TMEM168,
TIA1, GPR180, SNX14, ZNF441, SRSF10, ERGIC2, ZBTB11, TRIM33, FPGT, FAM13B, DDX6, ATF2, PURB, G3BP1, DNAJB14, TMEM123, TAS2R14, RNF138, WDR36, NEDD1, RCOR3, CNOT6, ZBTB6, HAUS6, CMTR2,
AEBP2, SMC6, CEP85L, NAA30, ZNF780B, IFT80, SMIM13, DCUN1D4, HECTD2, FAM8A1, LRRC40, POT1, WDR5B, HCFC2, LYSMD3, RBBP9, STAM2, ZNF721, IPO7, DCUN1D1, ZBTB1, TRUB1, PPP4R3B, AKAP11, WDR35,
ZNF655, TLK1, FBXO3, RPE, CARNMT1, DPP8, ZNF17, G2E3, HNRNPU, IREB2, SLC35A5, SLC25A46, AACSP1, ATAD1, AC007000.10, ZMYM1, BNIP2, IQCB1, RFX3, SMAD4, BBS10, ZBTB44, CHML, PPP1CB, AGPS,
ZNF624, LARP4, TOP2B, DDX17, CLK4, UHMK1, ZNF146, APPL1, PRKD3, DIMT1, CPNE3, OXR1, SPIN3, MSL2, ZNF443, CRYZP1, ZNF25, TENT2, RCHY1, FKTN, DPY19L2P1, FBXL3, ZRANB2, TRMT13, RBM27,
FGFR1OP2, ZNF12, QKI, ATG4C, SIRT1, ZNF41, FEZ2, PPP2R5E, ZFYVE16, USPL1, PDE6C, ZNF680, RPRD1A, PAPOLA, TMED8, SLC30A9, AP1S2, C2CD5, IGIP, CBFB, FHIP2A, NUP54, KLHL28, FBXO30, CTD-2623N2.3,
HS2ST1, PRMT3, SMARCA5, IMPACT, ZNF84, YOD1, MFN1, B3GALNT1, ZNF326, ZHX1, TMX3, ZFP28, TNKS2, MIB1, NXT2, RP11-526D8.11, PDIK1L, LIG4, MINDY3, NFYB, GOLT1B, DDHD2, RP3-382I10.7, TBC1D15, ABCA11P,
BRAF, WDR26, NHLRC2, PCMTD2, ZNF33A, ZNF572, TBCEL, CEP120, KLHL9, ALG6, FUBP1, OSBPL8, ALKBH8, RRM2B, SCRN3, MICU2, UBXN7, ZFP1, ZNF736, RNF139, CAPN7, FEM1C, CALM2P2, TUBE1, FAM199X,
AC008914.1, DCK, BRWD3, VPS54, STXBP3, TMTC3, FRS2, GTF2H2C_2, DZIP3, CCDC82, GEN1, PRPF39, KATNAL1, ZMYM2, ZBED8, GPBP1, MFAP3, NUP58, ERI1, MIS12, GOPC, ZNF181, UBA3, HLTF, SF3B1,
BIRC2, SCFD1, CDH12P2, ANKRD13C, SLC30A6, INTS6L, DCAF16, RP13-210D15.8, TMEM263, TAF5, FASTKD2, MAP3K7, PTBP3, RP11-64D22.1, RP3-468K18.6, IPO11, ZNF300, SMAD5, SCOC, CEPT1, PEX3, RP11-192M23.1, CCNT1, PAXBP1, ZNF37BP
